microRNA set: immune response-regulating cell surface receptor signaling pathway (GO:0002768)
Species: Homo sapiens
Database: miEAA, GO Annotations indirect mature

microRNAs (152):
hsa-miR-1224-3p, hsa-miR-4463, hsa-miR-222-3p, hsa-miR-548v, hsa-miR-5698, hsa-miR-1261, hsa-miR-4446-5p, hsa-miR-3160-3p, hsa-miR-98-5p, hsa-miR-6830-3p, hsa-miR-6794-3p, hsa-miR-107, hsa-miR-6744-3p, hsa-miR-3122, hsa-miR-3652, hsa-miR-7-5p, hsa-miR-5006-3p, hsa-miR-205-5p, hsa-miR-6790-3p, hsa-miR-4643, hsa-let-7d-5p, hsa-miR-4487, hsa-miR-4801, hsa-miR-8485, hsa-miR-3913-5p,
hsa-miR-1243, hsa-miR-4731-3p, hsa-miR-5693, hsa-miR-6808-5p, hsa-miR-1247-3p, hsa-miR-32-3p, hsa-miR-130a-5p, hsa-miR-4755-5p, hsa-miR-6778-3p, hsa-miR-7703, hsa-miR-1910-3p, hsa-miR-4330, hsa-miR-766-3p, hsa-miR-3934-5p, hsa-miR-1200, hsa-miR-103a-3p, hsa-miR-221-3p, hsa-miR-6879-3p, hsa-miR-4536-5p, hsa-miR-1304-3p, hsa-miR-2113, hsa-miR-6882-5p, hsa-miR-500b-3p, hsa-miR-628-5p, hsa-miR-7160-5p,
hsa-miR-6516-5p, hsa-miR-3944-5p, hsa-let-7c-5p, hsa-miR-335-5p, hsa-miR-3124-3p, hsa-miR-125a-3p, hsa-miR-34a-5p, hsa-miR-6499-3p, hsa-miR-650, hsa-miR-1248, hsa-miR-6720-5p, hsa-miR-371b-5p, hsa-miR-3074-5p, hsa-miR-4278, hsa-miR-5088-3p, hsa-miR-6755-3p, hsa-miR-3135b, hsa-miR-6849-3p, hsa-miR-4327, hsa-miR-625-5p, hsa-let-7a-5p, hsa-miR-23a-3p, hsa-miR-323b-3p, hsa-miR-558, hsa-miR-4537,
hsa-miR-10b-3p, hsa-miR-486-5p, hsa-miR-455-3p, hsa-miR-6513-5p, hsa-miR-3162-3p, hsa-miR-450a-1-3p, hsa-miR-508-5p, hsa-miR-4252, hsa-miR-6821-3p, hsa-miR-6805-5p, hsa-miR-4639-3p, hsa-miR-23b-3p, hsa-miR-145-5p, hsa-miR-7152-5p, hsa-miR-6511a-5p, hsa-miR-4427, hsa-miR-665, hsa-miR-6794-5p, hsa-miR-466, hsa-miR-150-3p, hsa-miR-4458, hsa-miR-1264, hsa-miR-4668-5p, hsa-miR-6883-3p, hsa-miR-4649-3p,
hsa-miR-6878-3p, hsa-miR-3929, hsa-miR-372-5p, hsa-let-7e-5p, hsa-miR-504-3p, hsa-miR-640, hsa-miR-4500, hsa-miR-373-5p, hsa-miR-6893-5p, hsa-miR-6732-5p, hsa-let-7f-5p, hsa-miR-122-5p, hsa-miR-187-5p, hsa-miR-891a-3p, hsa-miR-6512-3p, hsa-miR-4789-3p, hsa-miR-4793-3p, hsa-miR-4757-5p, hsa-miR-630, hsa-miR-186-5p, hsa-miR-6771-5p, hsa-miR-503-5p, hsa-miR-3140-5p, hsa-miR-5580-3p, hsa-miR-224-5p,
hsa-miR-940, hsa-miR-23c, hsa-miR-3148, hsa-miR-4722-5p, hsa-miR-1827, hsa-miR-499b-3p, hsa-miR-4716-3p, hsa-miR-373-3p, hsa-miR-3612, hsa-miR-499a-3p, hsa-miR-548c-3p, hsa-miR-564, hsa-miR-6746-5p, hsa-let-7b-5p, hsa-miR-4478, hsa-let-7i-5p, hsa-miR-371a-5p, hsa-miR-616-5p, hsa-miR-4430, hsa-miR-3133, hsa-miR-3121-5p, hsa-miR-764, hsa-let-7g-5p, hsa-miR-485-5p, hsa-miR-143-5p,
hsa-miR-378a-5p, hsa-miR-6884-5p
